# C10orf111

Organism: Homo sapiens
Source: miEAA, miRTarBase mature

microRNAs (26):
- hsa-miR-1203
- hsa-miR-129-5p
- hsa-miR-1294
- hsa-miR-1827
- hsa-miR-3197
- hsa-miR-3622a-3p
- hsa-miR-3622b-3p
- hsa-miR-3929
- hsa-miR-4316
- hsa-miR-4478
- hsa-miR-4649-3p
- hsa-miR-4677-3p
- hsa-miR-4722-5p
- hsa-miR-4762-5p
- hsa-miR-4768-3p
- hsa-miR-485-5p
- hsa-miR-5690
- hsa-miR-649
- hsa-miR-665
- hsa-miR-6765-3p
- hsa-miR-6765-5p
- hsa-miR-6808-5p
- hsa-miR-6884-5p
- hsa-miR-6893-5p
- hsa-miR-7160-5p
- hsa-miR-940
